Organism: Mus musculus
Source: miEAA, miRTarBase mature

microRNAs (25):
mmu-miR-344d-3p, mmu-miR-590-3p, mmu-miR-466d-5p, mmu-miR-1198-5p, mmu-miR-511-3p, mmu-miR-466a-5p, mmu-miR-344e-3p, mmu-miR-344f-3p, mmu-miR-1896, mmu-miR-3064-5p, mmu-miR-466e-5p, mmu-miR-466k, mmu-miR-3087-3p, mmu-miR-3113-5p, mmu-miR-3470b, mmu-miR-681, mmu-miR-466i-5p, mmu-miR-3964, mmu-miR-466l-5p, mmu-miR-466p-5p, mmu-miR-410-3p, mmu-miR-3085-3p, mmu-miR-129-5p, mmu-miR-3961, mmu-miR-1187

microRNA set: Fsd1l
